Organism: Homo sapiens
Source: ChEA3, ENCODE ChIP-seq library
Content: genes bound by the factor in one ENCODE ChIP-seq experiment

Putative targets (1083):
AARS1, AASDH, AATF, ABCC11, ABCC3, ABCD3, ABCF2, ABCG1, ABHD11, ABHD12B, ABHD13, ABHD5, ABLIM2, ABT1, ACAP3, ACE2, ACOX2, ACOX3, ACSL3, ACSS2, ACTB, ACTN1, ADAM28, ADAM9, ADAP1,
ADAR, ADARB1, ADAT2, ADGRF4, ADGRG6, ADIPOR1, ADK, ADRM1, AFF1, AFG2B, AGA, AGR2, AGXT, AIG1, AKTIP, ALG10, ALG13, ALG3, ALG8, ALPK1, ANG, ANKRD1, ANKRD11, ANKRD13D, ANKRD22,
ANLN, ANP32A, ANP32B, ANXA1, ANXA3, AP3B2, AP3M1, APBB1IP, APLF, APOLD1, APRT, AREL1, ARHGAP11A, ARHGAP24, ARID3A, ARID4A, ARID5B, ARIH2, ARL15, ARL8B, ARMC12, ARMC5, ARMC6, ARNT, ASAH1,
ASB13, ASCC3, ASCL2, ASNS, ASNSD1, ASS1, ATF6, ATG7, ATP2B4, ATP5IF1, ATP5MC2, ATP5MG, ATP6V0E1, ATXN1L, AURKA, B3GAT3, B3GNT6, BBOX1, BCAP29, BCL6, BCL7C, BDP1, BEST1, BFAR, BHLHE40,
BIN2, BLOC1S3, BLTP3A, BMS1P4, BRCA1, BRD4, BSN, BSN-DT, BTF3L4, BTG1, BUD31, C1QTNF6, C1RL, C1RL-AS1, C4BPA, C5AR1, CA8, CACNG4, CALCOCO2, CALHM5, CAMK2D, CAMK2G, CAMKMT, CAMP, CAPN8,
CAPS2, CARD9, CARS1, CASP4, CASP9, CAST, CATSPERD, CBS, CBX4, CCDC159, CCDC18, CCDC30, CCDC47, CCDC9, CCL20, CCNB1IP1, CCNG2, CCNK, CCNL1, CCNP, CD248, CD55, CDC123, CDC40, CDC42EP1,
CDC42SE1, CDC7, CDCP2, CDKL4, CDYL, CEACAM6, CENPU, CEP162, CEP20, CEP70, CEP95, CERS4, CETN2, CFLAR, CFP, CHAC1, CHAF1A, CHCHD5, CHD2, CHEK1, CHMP1B, CHMP4A, CHMP4C, CHRNA1, CHST10,
CIB1, CIPC, CISD1, CITED2, CLCN4, CLDN12, CLDN22, CLGN, CLIC4, CLN3, CLOCK, CLPB, CNIH4, CNOT12, COA5, COL12A1, COQ10B, COQ5, COQ7, COTL1, COX18, COX20, CRAT, CRISP3, CRNDE,
CSDE1, CSRP1, CSTF1, CTBP2, CTCF, CTF1, CTR9, CTSD, CTTN, CUEDC1, CUL2, CXADR, CXCL2, CYB5A, CYP3A43, DAGLB, DAP, DBI, DBP, DCTN6, DCUN1D3, DCUN1D5, DDI2, DDIT3, DDIT4,
DDRGK1, DDX27, DDX42, DDX5, DDX59, DDX60L, DEFB1, DENND1B, DGUOK, DHCR24, DHCR7, DHPS, DHRS4L1, DHRS7, DIRAS3, DKC1, DLEU1, DLEU2, DLX1, DLX4, DMAC2, DNA2, DNAJB11, DNAJC12, DNAJC19,
DNASE1L3, DNM1L, DPY30, DRAM1, DRC12, DRC3, DSCAM-AS1, DTL, DTWD1, DTX4, DUSP1, DUSP16, DUSP23, DUSP6, DXO, DYNC2H1, DYSF, E2F2, E4F1, EAF2, EBLN1, EBPL, ECE2, EEF1A1, EEF1AKMT1,
EFNA1, EID1, EIF1, EIF2S2, EIF2S3, EIF4A1, EIF4H, EIF5A2, EIF5B, ELP3, ENC1, ENTPD4, EPM2AIP1, EPS8, ERI1, ERVMER34-1, ESCO1, ETF1, ETFDH, ETV6, EVPLL, EXT1, FADS1, FAM234A, FAM234B,
FANCB, FAP, FBXL18, FBXO16, FBXO27, FBXO31, FBXO32, FBXO48, FCF1, FDXR, FLOT2, FMN1, FMO4, FMO9P, FNBP1L, FNBP4, FNTA, FOXJ3, FPGS, FRAS1, FST, FSTL1, FTL, FUT3, G3BP1,
GABARAPL2, GARS1, GBE1, GBP2, GGCT, GGNBP2, GHITM, GIN1, GLS2, GM2A, GMCL1, GNMT, GOLGA5, GOLT1A, GOT1, GOT2, GPAT3, GPATCH11, GPATCH3, GPC6, GPLD1, GPR108, GPR153, GPR180, GPRC5C,
GPX4, GPX8, GRB10, GREB1, GRHL2, GSDMC, GTPBP2, GTSF1L, H2AC11, H2AC13, H2AC16, H2AC20, H2AC21, H2AC25, H2AC6, H2AC7, H2AJ, H2AZ1, H2AZ2, H2BC10, H2BC13, H2BC21, H2BC26, H2BC4, H2BC7,
H3-4, H3C12, H3C4, H3C8, H4C4, HABP2, HACD1, HAL, HAS2-AS1, HAUS6, HBP1, HBS1L, HDAC11, HDAC4, HDAC5, HDGF, HDLBP, HEATR5B, HERPUD1, HERPUD2, HGSNAT, HHIPL2, HINT3, HIPK3, HJV,
HMBS, HMG20A, HMGN4, HMOX1, HNMT, HNRNPA3, HNRNPC, HNRNPF, HNRNPH1, HNRNPU, HOOK2, HOXA5, HOXB4, HOXC13, HOXD11, HPGDS, HSD17B11, HSPA8, HSPA9, HSPB1, HSPB8, HTR7, IARS1, IDH1, IDH3A,
IFIT1, IFT122, IGFBP4, IL17RA, IL1RAP, IL22RA2, IL6R, IMPDH2, INCENP, ING3, INTS7, IPMK, IQCB1, IRF2, IRF2BP1, ISG20, ISL2, ITGB2, IWS1, JAGN1, JDP2, JPH2, JUNB, JUP, KAAG1,
KCNK1, KDM7A, KIF18B, KIF20B, KLF6, KLHL12, KLHL24, KLHL40, KLLN, KMT5A, KMT5C, KNL1, KPNA7, KRT34, KRTAP3-2, KRTDAP, LARP7, LCMT1, LCN2, LEO1, LGALS8, LGALSL, LGR5, LIG4, LIN37,
LINC00111, LINC00112, LINC00184, LINC00189, LINC00254, LINC00313, LINC00469, LINC00479, LINC00548, LINC00921, LMNB1, LONP1, LONRF1, LONRF3, LPAR2, LRATD2, LRIF1, LRRC37A3, LSM14A, LTBR, LUC7L2, LY6D, LYPD3, LYRM1, LZTFL1,
MACC1, MAD2L1BP, MAEL, MAGT1, MAL2, MALAT1, MAP1LC3B, MAP3K12, MAP3K5, MAP3K8, MAP4, MAPK10, MARCHF10, MARS1, MASTL, MATCAP2, MBD4, MBD6, MC3R, MDH1, MDM4, MDP1, ME1, MED28, MED30,
MEIS1, MEST, METTL14, METTL9, MGST1, MIB1, MIF4GD, MINDY4, MIR1206, MIR130B, MIR141, MIR1539, MIR1908, MIR200C, MIR2110, MIR301B, MIR3150A, MIR3150B, MIR3190, MIR3191, MIR3193, MIR345, MIR3650, MIR3651, MIR365A,
MIR3936, MIR4253, MIR4256, MIR4257, MIR4269, MIR4325, MIR4423, MIR4472-2, MIR4503, MIR4698, MIR4757, MIR623, MIR759, MIR762, MIR933, MIS18BP1, MLH1, MLLT11, MMP19, MNT, MON1A, MON1B, MORF4L2, MOSPD2, MPG,
MRC2, MREG, MRPL3, MRPL44, MRPL46, MRPS11, MRPS15, MRPS30, MT1F, MTF1, MTHFD1L, MTHFD2, MTO1, MYF6, MYL6, MYLK3, MYO10, MYO9A, N4BP2L2, N4BP3, NAA30, NAALADL2, NAB2, NADK, NADK2,
NARS1, NAT8B, NBR2, NCCRP1, NCEH1, NCOA3, NCOA7, NDFIP1, NDRG1, NDUFA1, NDUFA12, NDUFS4, NDUFS5, NDUFS7, NEAT1, NEK7, NFE2L2, NFIL3, NFKBIA, NFX1, NIM1K, NISCH, NMI, NMRAL2P, NOL11,
NPHP3, NPHP3-ACAD11, NPHP3-AS1, NPY1R, NR1H2, NR2F2, NRAD1, NRDC, NSDHL, NSMCE2, NUDT16L2P, NUDT5, NUMB, NUP35, NUP98, OAZ1, OCEL1, ODF2, OGDH, OGT, OLMALINC, OPN3, ORC1, OSBPL1A, OSGIN2,
OSMR, OTUD5, P2RY8, P4HTM, PA2G4P4, PACRG, PAFAH2, PALMD, PARP1, PATJ, PATL1, PBX1, PCBP1, PCBP1-AS1, PCBP2, PCDHA11, PCDHA7, PCDHGB4, PCF11, PCK2, PDAP1, PDCD4, PDLIM7, PDS5A, PDSS1,
PEAK1, PEX13, PEX16, PEX3, PFN1, PGAP2, PGC, PGK1, PGLYRP4, PHC3, PHGDH, PHPT1, PIP4P1, PIWIL2, PIWIL3, PLA2G4B, PLCB1, PLCXD1, PLD1, PLEKHA7, PLEKHF2, PLEKHG2, PLEKHH3, PLPP6, PLRG1,
PLXDC2, PLXNB1, PMM1, PMPCB, PNN, PNP, PNPLA2, POC1A, POFUT3, POLD3, POLQ, PPARD, PPIF, PPIG, PPL, PPM1B, PPP1R12B, PPP1R15B, PPP6R1, PRDX4, PRDX6, PREPL, PRKN, PRLR, PRPF38A,
PRR13, PRR15, PRR23C, PRRC1, PRRG4, PRSS22, PSMA3-AS1, PSMB4, PSMB5, PSME4, PSMG3, PSMG3-AS1, PTEN, PTENP1, PTGER4, PTP4A1, PTPA, PTPN11, PTPN12, PTPRG, PTRH2, PUS10, PUSL1, PYCR1, PYCR2,
RAB20, RAB2A, RAB33B, RAB39B, RAB3IP, RAB5A, RAB7A, RABEPK, RABGEF1, RABIF, RAD23B, RAD51C, RAN, RARA, RASAL1, RBL2, RBM39, RBM4, RBM45, RBM7, RC3H2, RDH11, REXO4, RFX2, RGL3,
RGMB, RHBDD2, RHOQ, RIN2, RIOX2, RIPK2, RNASE4, RNF113A, RNF114, RNF145, RNF149, RNF39, RNF43, RNF44, RNF7, RNU4ATAC, RNU6ATAC, ROCK2, RORC, RPA3, RPIA, RPL13A, RPL13AP5, RPL24, RPL26,
RPL6, RPRD2, RPS24, RPS3A, RPSA2, RRAGB, RRBP1, RSL24D1, RSPO1, RSU1, RUNX1-IT1, RUVBL1, S100A11, S100A12, S100A14, S100A8, S100A9, S100P, S100PBP, SACK1A, SALL4, SARS1, SCARNA2, SCARNA27, SCIN,
SCLT1, SDHAF1, SEC16A, SEC23A, SEC61G, SEC62, SECISBP2, SELENBP1, SEMA3C, SENP7, SEPHS2, SEPTIN2, SERINC4, SERPINA3, SERPINB8, SESTD1, SET, SETD3, SETD7, SFR1, SFTPD, SGPP1, SGPP2, SH2B2, SH2D3A,
SH3BP2, SH3RF1, SHE, SIN3A, SIX1, SKIC8, SLC11A2, SLC15A2, SLC16A9, SLC23A1, SLC23A2, SLC25A20, SLC25A28, SLC25A29, SLC25A33, SLC27A4, SLC2A4RG, SLC35A1, SLC35D1, SLC38A1, SLC40A1, SLC45A4, SLC5A6, SLC7A1, SLC7A11,
SLC7A6, SLC9A1, SLC9B1, SLC9C1, SLF2, SLPI, SLTM, SMAD1, SMAD6, SMARCAD1, SMG8, SNAI2, SNORA11B, SNORA48, SNORA50C, SNORA84, SNORD104, SNORD19, SNX12, SNX21, SNX24, SNX27, SOAT1, SOCS2, SOS2,
SPATA41, SPPL2A, SPR, SPRED1, SPRY4, SPTSSB, SREK1, SRI, SSR4P1, ST3GAL1, STAT1, STAT3, STAT6, STAU2, STC1, STC2, STEAP4, STK40, STOM, STRIP1, STT3B, SUCLG1, SUGP2, SUMF2, SYBU,
SYNCRIP, SYNGR3, TAF1D, TARBP2, TARS1, TBC1D13, TBC1D9, TBCCD1, TBL1X, TCF12, TCF3, TCN1, TDRD10, TESK2, TEX14, TFAP2A, TFF1, TIGD2, TIMM10, TIMM44, TINAGL1, TLR6, TM2D2, TM4SF4, TMBIM4,
TMED5, TMEM114, TMEM140, TMEM14B, TMEM14C, TMEM154, TMEM167A, TMEM168, TMEM205, TMEM33, TMEM64, TMEM9, TNFRSF1A, TNNC1, TNPO2, TNRC18, TOM1L2, TOMM5, TOPORS, TOR1AIP2, TPD52L1, TPD52L2, TPM3, TPRA1, TPT1,
TRAPPC5, TRAPPC6A, TRIB1, TRIL, TRIM56, TRIP10, TRMT10B, TRMT44, TRPM2, TRPM7, TRUB1, TSEN15, TSFM, TSPAN31, TSPAN33, TTC14, TTC19, TTC22, TTC39B, TUBA1A, TXLNG, TXNDC12, TXNDC9, UAP1, UBAP1,
UBB, UBC, UBE2E1, UBE2F, UBE2F-SCLY, UBE2I, UBE2J1, UBE2L6, UBN2, UBQLN1, UBXN10, ULBP1, UNC50, USP1, USP3, USP36, USP43, USP6NL, UXS1, VAMP8, VBP1, VMP1, VNN3P, VPS45, VPS50,
VTRNA1-2, VWC2L, WASF1, WASHC5, WASL, WBP4, WDPCP, WDR7, WDR74, WHAMM, WRNIP1, WWTR1-AS1, XBP1, XPOT, XRCC2, XRCC4, XRCC5, XRN1, XRN2, YARS1, YBX3, YME1L1, YPEL5, ZBED3, ZBTB10,
ZBTB24, ZBTB25, ZBTB44, ZC3H12C, ZFAND3, ZHX2, ZMAT1, ZMAT2, ZNF114, ZNF14, ZNF148, ZNF155, ZNF22, ZNF221, ZNF222, ZNF230, ZNF280A, ZNF429, ZNF44, ZNF444, ZNF571, ZNF575, ZNF595, ZNF598, ZNF638,
ZNF641, ZNF706, ZNF718, ZNF736, ZNF750, ZNF766, ZNHIT2, ZSWIM7

Experiment (factor, cell type, genome): CEBPB MCF7 HG19
